TG(22:2(13Z,16Z)/22:5(7Z,10Z,13Z,16Z,19Z)/20:4(8Z,11Z,14Z,17Z))
Homo sapiens, Harmonizome dataset HMDB Metabolites of Enzymes

Link: http://www.hmdb.ca/metabolites/HMDB54616
Set type: metabolite
Association: protein-metabolite associations by manual literature curation
Measurement: association by literature curation

Genes (34):
- LIPA (lipase A, lysosomal acid type)
- LPL (lipoprotein lipase)
- APOA1 (apolipoprotein A1)
- LIPG (lipase G, endothelial type)
- PNLIPRP1 (pancreatic lipase related protein 1)
- CES1 (carboxylesterase 1)
- LIPC (lipase C, hepatic type)
- MOGAT2 (monoacylglycerol O-acyltransferase 2)
- PNLIPRP2 (pancreatic lipase related protein 2 (gene/pseudogene))
- P4HB (prolyl 4-hydroxylase subunit beta)
- MOGAT1 (monoacylglycerol O-acyltransferase 1)
- PNLIP (pancreatic lipase)
- CETP (cholesteryl ester transfer protein)
- CPT1A (carnitine palmitoyltransferase 1A)
- DGAT2 (diacylglycerol O-acyltransferase 2)
- MOGAT3 (monoacylglycerol O-acyltransferase 3)
- LIPF (lipase F, gastric type)
- DGAT1 (diacylglycerol O-acyltransferase 1)
- CD36 (CD36 molecule (CD36 blood group))
- CEL (carboxyl ester lipase)
- CPT2 (carnitine palmitoyltransferase 2)
- APOC3 (apolipoprotein C3)
- APOA4 (apolipoprotein A4)
- APOA5 (apolipoprotein A5)
- PLB1 (phospholipase B1)
- APOB (apolipoprotein B)
- APOE (apolipoprotein E)
- PNPLA4 (patatin like domain 4, phospholipase and triacylglycerol lipase)
- CPT1B (carnitine palmitoyltransferase 1B)
- LIPE (lipase E, hormone sensitive type)
- MTTP (microsomal triglyceride transfer protein)
- MGLL (monoglyceride lipase)
- PNPLA3 (patatin like domain 3, 1-acylglycerol-3-phosphate O-acyltransferase)
- SLC27A1 (solute carrier family 27 member 1)
